Organism: Candida dubliniensis CD36
Source: Gene Ontology annotations
Aspect: molecular function
Evidence codes: IEA electronic annotation

Genes annotated directly (1):
- CD36_30210 (uncharacterized protein): enables, IEA

Further genes annotated to more specific terms (1):
- CD36_70350 (uncharacterized protein)

GO term: myosin binding
Binding to a myosin; myosins are any of a superfamily of molecular motor proteins that bind to actin and use the energy of ATP hydrolysis to generate force and movement along actin filaments.
Identifier: GO:0017022
Parent terms: is a cytoskeletal protein binding
Child terms with annotated genes: myosin I binding (1)
